Organism: Macaca mulatta
Source: Gene Ontology annotations
Aspect: biological process
Evidence codes: IEA electronic annotation

Genes annotated directly (2):
- IRAK3 (interleukin 1 receptor associated kinase 3): involved in, IEA
- HDAC6 (histone deacetylase 6): involved in, IEA

Further genes annotated to more specific terms (60):
TMEM39A, TMOD3, LMOD3, TMOD1, UBQLN4, HDGFL3, CAPG, ADD1, TTBK2, SCAF8, VILL, CIB1, PHF23, STMN2, SWAP70, APC, BMERB1, CAMSAP1, VIL1, CAPZA3, GSN, CERS5, GAS2L1, TLR9, CAPZA1,
FLII, CAPZA2, LMOD2, MAP4, TMOD2, ADD3, NAV3, MAP2, ATXN7, SCIN, TMOD4, PLEKHH2, ARHGEF2, CAMSAP3, CLASP1, APC2, SCAF4, CLEC16A, CAPZB, LMOD1, CLASP2, CAMSAP2, TPX2, KATNB1, LOC695267,
CKAP2, ADD2, AVIL, MAPT, TWF1, F7H478, TAOK1, EPS8, PIK3CA, GAS2L2

GO term: negative regulation of protein-containing complex disassembly
Any process that stops, prevents, or reduces the frequency, rate or extent of protein complex disassembly, the disaggregation of a protein complex into its constituent components.
Identifier: GO:0043242
Synonyms: down regulation of protein complex disassembly; down-regulation of protein complex disassembly; downregulation of protein complex disassembly
Parent terms: is a regulation of protein-containing complex disassembly; is a negative regulation of cellular component organization
Regulates: negatively regulates protein-containing complex disassembly
Child terms with annotated genes: negative regulation of termination of DNA-templated transcription (2); negative regulation of autophagosome maturation (5); negative regulation of protein depolymerization (53)
